Organism: Homo sapiens
Source: Harmonizome dataset TargetScan Predicted Nonconserved microRNA Targets
Set type: microRNA
Association: target gene-microRNA associations predicted using nonconserved miRNA seed sequences
Measurement: association by computational motif search

Genes (335):
TSEN2, BCAP29, EOLA2, LAMP3, ERCC6, OOEP, ZC3H13, ATP4B, EXT2, GNAT1, CCDC83, IFT74, SNRPB2, SLC30A8, RFK, ARMH4, ANXA11, CWC15, THRB, DPH5, SLC11A2, CDHR1, EFCAB5, TCIM, SEC14L4,
CD47, EOLA1, ZFP91, OSCAR, ADAMTS3, PEX12, FCRL2, LHX3, NSMCE3, IL20, RAB3B, IPO7, ZSCAN31, GRPR, ANKRD46, CA8, GSG1, ADA2, ECHDC1, ZNF548, AREL1, DNAJB4, PSAT1, XDH, LOC100130451,
CMTM4, HTR2A, BTN1A1, PHF20L1, AP1S2, HAUS3, POF1B, GPR171, BTBD9, DDI1, CYP2S1, TMPRSS15, ZNF705D, LINC03042, DEPDC5, PPT1, ZC3H12C, SLC45A2, ABCB5, ELAC1, TREM1, ODF2L, NMD3, ZKSCAN8, CRIPTO,
LDLRAD2, ZNF705A, PLS1, AP5S1, CACNA1E, POU4F2, PDLIM5, PSMC2, LAMTOR4, UTP25, LYNX1, LRCH1, NSMF, SMIM3, MPDZ, DVL1, CAAP1, COMT, FGF2, CCDC179, SELENOS, NRN1, TUBB, ALKBH3, WDR20,
RAB3IP, SLC13A1, DRD1, RETREG2, ATP5MC3, UBE2Q1, BZW1, TLR1, UBE2K, GALC, KRTAP4-6, IGSF23, MYO5B, ST7L, ABCA5, FRMPD1, TPD52L3, CIDEB, CNPY1, PLPP6, RNF10, SERPINB13, CUL3, TM6SF1, CCDC18,
SHOC2, NIM1K, CNTN3, C15orf40, CFAP92, MFAP5, ABI3, SRPX, PIGB, SNIP1, SPDYE3, SLC25A12, UNC80, MKX, SAV1, GSTT2, SRGAP2, GLUD2, GCC1, OTUD5, SCAMP4, TGIF2LY, SDHAF4, DEPTOR, MRS2,
C11orf24, RGS5, STAG3L4, CREG1, KCNH4, PCMT1, SLC38A9, GSTT2B, PPP2R1B, LRIF1, AP2B1, HPSE2, AADAT, MFN2, TRIM59, CA2, NF2, SLC13A3, TPM2, SSU72, SLC24A2, DOCK4, BCAS1, PXMP4, RCL1,
PIK3IP1, TIPE3, FECH, CLCN3, LY9, ARHGAP12, MLYCD, EIF1AX, GOT2, NOB1, ZNF264, USP9X, ELP1, FHL2, ZNF267, UMOD, FSTL4, PAGR1, TRIM14, ACSS2, SNX18, TNIP2, RBSN, PPIL1, TBCEL,
WIF1, IARS1, RGPD4, PLSCR4, RGPD6, RGPD5, SPEG, LATS1, ZIC1, TMC8, TMEM138, KCNG3, PILRB, ITK, LCN10, RGPD8, LRRC7, WDR33, TM4SF1, THAP6, PHACTR4, CRYM, SERPINA10, FBXO22, MTCL3,
TFAP2A, UVSSA, RDH13, NAALADL2, RIC8B, ACSBG2, TBCCD1, TPRG1, BRS3, TTC33, EXOSC1, KIAA0408, GLRX, SAYSD1, DPH6, HEXA, LCP1, SLC38A4, EZH1, PDE3B, IL10RB, FAM89A, KCNJ11, PIK3R3, RABL3,
FNIP1, ALDH1A3, KCNU1, NEDD9, VTI1B, MSRB2, COX15, KRTAP9-8, SLC3A1, RAB40AL, GPN3, PPP1R2, HAUS2, MCFD2, DEF8, ZNHIT6, ADRB2, RNF41, CDC14A, PPARA, BMX, KRTAP9-4, KRTAP9-2, ANO3, ADAMTS6,
RET, CHUK, B3GNT2, PSMA5, SLC36A2, IMMP2L, SLIT1, INTS6, MYL1, YARS2, DYNC1I1, HERC6, CBR3, RGS22, SACM1L, BRWD1, SCCPDH, LRRTM2, HSPA1B, IL36B, FGFR1, FASN, TBC1D19, NCMAP, PGCKA1,
C1QB, ZNF326, IFRD1, NFAT5, PARP12, CXCR5, DNAJC27, DPH3, SNRPA1, FBLN1, OIP5, HCAR3, TAF5, POU2AF2, RNF168, CMTM3, ZHX1, CRYZL1, CD3E, CD274, SCN1A, PNPO, ZNF317, CPNE1, MBP,
ARL6IP5, AASDHPPT, ORC4, ZDHHC16, CEP55, VCL, INPP1, MTAP, NCOA4, PTPN4

Set: hsa-miR-424
microRNA 424. microRNAs (miRNAs) are short (20-24 nt) non-coding RNAs that are involved in post-transcriptional regulation of gene expression in multicellular organisms by affecting both the stability and translation of mRNAs. miRNAs are transcribed by RNA polymerase II as part of capped and polyadenylated primary transcripts (pri-miRNAs) that can be either protein-coding or non-coding. The primary transcript is cleaved by the Drosha ribonuclease III enzyme to produce an approximately 70-nt stem-loop precursor miRNA (pre-miRNA), which is further cleaved by the cytoplasmic Dicer ribonuclease to generate the mature miRNA and antisense miRNA star (miRNA*) products. The mature miRNA is incorporated into a RNA-induced silencing complex (RISC), which recognizes target mRNAs through imperfect base pairing with the miRNA and most commonly results in translational inhibition or destabilization of the target mRNA. The RefSeq represents the predicted microRNA stem-loop. [provided by RefSeq, Sep 2009] (NCBI Entrez Gene Database, 494336)
Link: http://www.targetscan.org/cgi-bin/targetscan/vert_70/targetscan.cgi?mirg=hsa-miR-424
